# lagging strand elongation

Organism: Rattus norvegicus
Source: Gene Ontology annotations
Aspect: biological process
Evidence codes: IBA biological aspect of ancestor; ISO sequence orthology; ISS sequence or structural similarity

The process in which an existing DNA strand is extended in a net 3' to 5' direction by activities including the addition of nucleotides to the 3' end of the strand, complementary to an existing template, as part of DNA replication. Lagging strand DNA elongation proceeds by discontinuous synthesis of short stretches of DNA, known as Okazaki fragments, from RNA primers; these fragments are then joined by DNA ligase. Although each segment of nascent DNA is synthesized in the 5' to 3' direction, the overall direction of lagging strand synthesis is 3' to 5', mirroring the progress of the replication fork.

Genes annotated directly (2):
- Lig1 (DNA ligase 1): involved in, IBA
- Pola1 (DNA polymerase alpha 1, catalytic subunit): involved in, ISS; IBA; ISO

Further genes annotated to more specific terms (2):
Dna2, Slc25a16

Identifier: GO:0006273
Parent terms: is a DNA strand elongation involved in DNA replication
Child terms with annotated genes: DNA replication, Okazaki fragment processing (3)
